mitochondrial calcium ion homeostasis
Arabidopsis thaliana, Gene Ontology annotations

Any process involved in the maintenance of an internal steady state of calcium ions within the cytoplasm of a cell or between mitochondria and their surroundings.

Identifier: GO:0051560
Synonyms: calcium ion homeostasis in mitochondria; calcium ion homeostasis in mitochondrion; mitochondrial calcium ion concentration regulation; regulation of calcium ion concentration in mitochondria; regulation of calcium ion concentration in mitochondrion; regulation of mitochondrial calcium ion concentration
Parent terms: is a intracellular calcium ion homeostasis
Child terms with annotated genes: negative regulation of mitochondrial calcium ion concentration (1)
Aspect: biological process
Evidence codes: IBA biological aspect of ancestor; IEA electronic annotation

Genes annotated directly (1):
- AT4G32060 (calcium-binding EF hand family protein): involved in, IBA

Genes annotated directly: involved in, IEA; IBA (6):
AT1G09575 AT1G57610 AT2G23790 AT4G36820 AT5G42610 AT5G66650
